PMC1769521 F2
Homo sapiens, Enrichr library PFOCR Pathways 2023

Study: PMC1769521
Set type: genes read from a pathway figure of a published paper
Resource: https://pfocr.wikipathways.org/

Genes (9):
BMI1, CBX7, CDK2, CDK4, CDK6, DMP1, MDM2, PML, TBX2
